NFYC (Homo sapiens): relations recorded in curated interaction databases

NFYC interacts with ADGRF5 (IntAct/BioGRID) [PMID 32296183]; ADNP2 (IntAct/BioGRID) [PMID 20936779]; ALMS1 (IntAct/BioGRID) [PMID 35140242]; APOL4 (IntAct/BioGRID) [PMID 32296183]; ARID2 (IntAct/BioGRID) [PMID 20936779, 35140242]; ARID4B (IntAct/BioGRID) [PMID 35140242]; ASDURF (IntAct) [PMID 35140242]; ASNSD1 (BioGRID) [PMID 35140242]; ASXL2 (IntAct/BioGRID) [PMID 35140242]; ATF6 (IntAct/BioGRID/HPRD) [PMID 11158310, 20936779]; ATF6B (BioGRID/HPRD) [PMID 11158310]; BAG1 (BioGRID) [PMID 33961781]; BAG2 (BioGRID) [PMID 33961781]; BAP1 (IntAct/BioGRID) [PMID 35140242]; BDH2 (IntAct/BioGRID) [PMID 32296183]; BICRA (IntAct/BioGRID) [PMID 20936779, 35140242]; BICRAL (IntAct/BioGRID) [PMID 20936779]; CACYBP (IntAct/BioGRID) [PMID 35140242]; CAPZB (BioGRID) [PMID 35271311]; CDC37 (IntAct/BioGRID) [PMID 35140242]; CDK2 (BioGRID) [PMID 12857729]; CEP76 (IntAct/BioGRID) [PMID 32296183]; CIART (IntAct/BioGRID) [PMID 32296183]; CIC (IntAct/BioGRID) [PMID 20936779, 35140242]; COMMD1 (IntAct/BioGRID) [PMID 28514442, 33961781].
NFYC interacts with CORO1B (BioGRID) [PMID 26344197]; CORO1C (BioGRID) [PMID 26344197]; CR1L (BioGRID) [PMID 33961781]; CRX (IntAct/BioGRID) [PMID 32296183]; CSN2 (IntAct/BioGRID) [PMID 20936779]; CTNNB1 (BioGRID) [PMID 35831314]; CXCL9 (IntAct) [PMID 33179750]; CXXC1 (IntAct/BioGRID) [PMID 35140242]; CXorf38 (IntAct/BioGRID) [PMID 32296183]; DDX60 (BioGRID) [PMID 33961781]; DR1 (IntAct/BioGRID) [PMID 20936779, 26344197, 32296183]; DST (IntAct/BioGRID) [PMID 20936779]; E2F1 (BIND) [PMID 12808131]; ELAVL1 (BioGRID) [PMID 19322201]; ELF1 (IntAct/BioGRID) [PMID 32296183]; EMSY (IntAct/BioGRID) [PMID 35140242]; ENDOG (IntAct/BioGRID) [PMID 28514442, 33961781]; EP400 (IntAct/BioGRID) [PMID 35140242]; ESR2 (BioGRID) [PMID 29509190]; ETV6 (BioGRID) [PMID 32296183]; FAM168A (IntAct/BioGRID) [PMID 32296183]; FCGR2A (BioGRID) [PMID 26186194]; FHL2 (BioGRID) [PMID 33961781]; FKBP4 (IntAct/BioGRID) [PMID 35140242]; FMO2 (BioGRID) [PMID 22242598].
NFYC interacts with FOXJ2 (IntAct/BioGRID) [PMID 25609649]; FOXK2 (IntAct/BioGRID) [PMID 25609649]; FOXP1 (BioGRID) [PMID 32296183]; GAPDH (IntAct/BioGRID) [PMID 21900206]; GATAD1 (IntAct/BioGRID) [PMID 35140242]; GON4L (IntAct/BioGRID) [PMID 35140242]; HDAC1 (BioGRID) [PMID 19351825]; HGS (IntAct/BioGRID) [PMID 32296183]; HIVEP1 (IntAct/BioGRID) [PMID 32296183, 35140242]; HMGA1 (HPRD) [PMID 9388234]; HMGA2 (BioGRID) [PMID 35831314]; HSFY1 (IntAct/BioGRID) [PMID 32296183]; HSFY2 (IntAct/BioGRID) [PMID 32296183]; JUP (BioGRID) [PMID 35831314]; KANSL2 (IntAct/BioGRID) [PMID 35140242]; KANSL3 (IntAct/BioGRID) [PMID 35140242]; KAT2B (BioGRID) [PMID 15454570]; KAT6A (BioGRID) [PMID 35140242]; KIF3A (BioGRID) [PMID 33961781]; KLF11 (IntAct/BioGRID) [PMID 32296183]; KLF15 (IntAct/BioGRID) [PMID 32296183]; KLHDC7B (IntAct/BioGRID) [PMID 32296183]; KMT2A (IntAct/BioGRID) [PMID 35140242]; KRT40 (BioGRID) [PMID 33961781]; L3MBTL2 (IntAct/BioGRID) [PMID 35140242].
NFYC interacts with LIN28A (IntAct) [PMID 34816099]; LIN54 (IntAct/BioGRID) [PMID 32296183, 35140242]; LIN9 (IntAct/BioGRID) [PMID 35140242]; LMO4 (IntAct/BioGRID) [PMID 20936779, 32296183]; MGA (IntAct/BioGRID) [PMID 35140242]; MID1IP1 (IntAct/BioGRID) [PMID 35140242]; MILR1 (BioGRID) [PMID 33961781]; MTR (IntAct/BioGRID) [PMID 35140242]; MYC (BIND/BioGRID/HPRD) [PMID 10446203, 11282029, 36424410]; NFATC2 (BioGRID) [PMID 27637333]; NFKB1 (IntAct/BioGRID) [PMID 28514442, 33961781]; NFRKB (IntAct/BioGRID) [PMID 35140242]; NFYA (IntAct/BioGRID/HPRD) [PMID 8754798, 9660784, 12857729, 15243141, 20936779, 23332751 and 7 more]; NFYB (BIND/IntAct/BioGRID/HPRD) [PMID 8524312, 8754798, 9388234, 9660784, 12401788, 20936779 and 9 more]; NPM1 (BioGRID) [PMID 35831314]; NR2C1 (IntAct/BioGRID) [PMID 35140242]; NUPR1 (BioGRID) [PMID 32780723]; NUTM2F (BioGRID) [PMID 32296183]; NXT1 (BioGRID) [PMID 33961781]; OSTF1 (BioGRID) [PMID 32296183]; PARP1 (BioGRID) [PMID 35831314]; PAX4 (BioGRID) [PMID 32296183]; PAX5 (IntAct/BioGRID) [PMID 32296183]; PAX6 (IntAct/BioGRID) [PMID 32296183]; PBRM1 (IntAct/BioGRID) [PMID 35140242].
NFYC interacts with PCMT1 (IntAct/BioGRID) [PMID 35140242]; PHF12 (IntAct/BioGRID) [PMID 35140242]; POGZ (IntAct/BioGRID) [PMID 20936779, 32296183, 35140242]; POLR2H (BioGRID) [PMID 35831314]; PON1 (IntAct/BioGRID) [PMID 28514442, 33961781]; PON3 (IntAct/BioGRID) [PMID 28514442, 33961781]; POU3F2 (BioGRID) [PMID 11311976]; POU6F1 (IntAct/BioGRID) [PMID 32296183]; POU6F2 (IntAct/BioGRID) [PMID 32296183]; PRCP (BioGRID) [PMID 35831314]; PRKDC (BioGRID) [PMID 35831314]; PRR20A (BioGRID) [PMID 28514442, 32296183, 33961781]; PRR20B (BioGRID) [PMID 28514442, 32296183, 33961781]; PRR20C (BioGRID) [PMID 28514442, 32296183, 33961781]; PRR20D (IntAct/BioGRID) [PMID 28514442, 32296183, 33961781]; PRR20E (IntAct/BioGRID) [PMID 28514442, 32296183, 33961781]; RAD52 (IntAct/BioGRID) [PMID 32296183]; RARA (BioGRID) [PMID 35831314]; RFX5 (IntAct/BioGRID) [PMID 35140242]; RFX7 (IntAct/BioGRID) [PMID 35140242]; RFXANK (IntAct/BioGRID) [PMID 35140242]; RFXAP (IntAct/BioGRID) [PMID 35140242]; SAE1 (IntAct/BioGRID) [PMID 32296183]; SETD1A (IntAct/BioGRID) [PMID 35140242]; SMAD2 (BioGRID) [PMID 12023901].
NFYC interacts with SMAD3 (BioGRID/HPRD) [PMID 12023901]; SMAP1 (IntAct/BioGRID) [PMID 32296183]; SNX2 (BioGRID) [PMID 21988832]; SP1 (IntAct/BioGRID) [PMID 20936779]; SP2 (IntAct/BioGRID) [PMID 32296183, 35140242]; SP4 (IntAct/BioGRID) [PMID 32296183]; SREBF2 (IntAct/BioGRID) [PMID 20936779, 32296183]; SRF (IntAct) [PMID 35016035]; SSBP1 (IntAct/BioGRID) [PMID 35140242]; ST13P4 (IntAct/BioGRID) [PMID 35140242]; STAT3 (BioGRID) [PMID 35831314]; STOX1 (IntAct/BioGRID) [PMID 32296183]; SUB1 (HPRD) [PMID 9660784]; TAF1 (BIND) [PMID 12808131]; TAF11 (BioGRID) [PMID 11689552]; TAF12 (BioGRID) [PMID 11689552]; TAF4 (IntAct/BioGRID) [PMID 35140242]; TAF5 (IntAct/BioGRID) [PMID 35140242]; TAF6 (IntAct/BioGRID) [PMID 11689552, 35140242]; TBP (BioGRID) [PMID 9153318]; TBPL2 (BioGRID) [PMID 19351825]; TFCP2 (IntAct/BioGRID) [PMID 35140242]; TGM7 (BioGRID) [PMID 33961781]; TOP1 (BioGRID) [PMID 35831314]; TP73 (BioGRID) [PMID 12167641, 15454570].
NFYC interacts with TRIM27 (BioGRID) [PMID 19351825]; TTN (IntAct/BioGRID) [PMID 35140242]; UBXN7 (IntAct/BioGRID) [PMID 32296183]; USF3 (IntAct/BioGRID) [PMID 20936779]; VPS72 (IntAct/BioGRID) [PMID 35140242]; XBP1 (BioGRID) [PMID 31387940]; XRCC5 (BioGRID) [PMID 35831314]; XRCC6 (BioGRID) [PMID 35831314]; YY1AP1 (IntAct/BioGRID) [PMID 35140242]; ZDHHC17 (IntAct/BioGRID) [PMID 20936779]; ZMYM6 (IntAct/BioGRID) [PMID 32296183]; ZNF131 (IntAct/BioGRID) [PMID 35140242]; ZNF143 (IntAct/BioGRID) [PMID 35140242]; ZNF34 (BioGRID) [PMID 32296183]; ZNF521 (BioGRID) [PMID 32296183]; ZSCAN1 (IntAct/BioGRID) [PMID 32296183].
NFYC is in a complex with C1QBP (CORUM) [PMID 15243141]; NFYA (IntAct/CORUM) [PMID 14681455, 15243141]; NFYB (IntAct/CORUM) [PMID 14681455, 15243141].